# 17671232-TableS2a

Organism: Homo sapiens
Source: Harmonizome dataset GeneSigDB Published Gene Signatures
Set type: PubMedID
Association: gene-PubMedID associations by PubMedID of publication reporting gene signature
Measurement: association by data aggregation

Genes (180):
ZNF711, POLM, EFHC2, NFRKB, HMGCR, CSNK1E, USP18, DESI2, NPC1, HS6ST1, RAB15, HMGCS1, SREBF2, TOX, BMAL2, BICRA, FBXL6, CYB561, TPM1, GALNT12, CEP70, TNFRSF25, INSIG2, LCK, PRKCQ,
ZNF177, AP1S1, YKT6, GRIK5, AUTS2, KDM2A, FYN, SRPK2, VANGL1, FANCL, SAYSD1, MACO1, TRAM2, SERPINE2, MSANTD2, HOOK2, MTA1, SHFL, SLC25A12, SMAD3, SPATS2, CDK8, PIAS4, CARMIL1, DNMT3B,
PATZ1, ISYNA1, ZEB1, MYO18A, LRP12, PPFIA3, TRGC2, MLLT3, ZNF358, GUCY1B1, NYNRIN, MGST2, ADCY6, PPFIA1, FBXO41, SLC7A1, MDK, IL7R, TMEM161A, CCDC93, CD3G, ZCCHC24, INSL3, SIGIRR, CNOT3,
CD7, SFXN3, KLHL23, SEMA4D, SLC26A6, KATNBL1, PCCA, SLC5A3, STK3, ZNF146, FEM1B, BCL7A, PDK2, JADE3, BIN1, SIPA1L3, FADS1, SLC35G2, PHC1, CD3D, SLCO4A1, F2RL1, SQLE, BUB3, PRKCH,
SPTAN1, LIMS2, F2R, ARHGAP32, LTBP3, TBCD, NEK7, FAIM, PTP4A3, SCD, ABCA2, TBC1D17, ARAP2, LRP5, LRRC61, PALM, CYFIP2, ZNF219, CEMIP2, FAM168A, FBXO21, PCBP3, TRAF3, DNAJC1, TRBC2,
ZC4H2, EVL, HEBP2, PHACTR2, VEZF1, BMP1, ZNF512B, PGGHG, DNAJC10, BCAT1, AKT1, SEMA4F, TULP3, PTPA, CPPED1, CEBPG, KIF3A, ALDH2, CC2D1A, ADGRG1, ELOVL5, KLF12, JAM3, UBAP2L, SYNJ2,
MED13L, CD247, MAPRE2, GBP2, LEPROTL1, MFGE8, MEF2A, NOTCH1, MAST4, VAT1, PAK4, GBP1, SIN3B, TXNRD3, PAFAH1B3, MUM1, LDLR, ARHGEF3, GIT1, RCE1, ATP13A2, SPRY1, APPBP2, SMARCD1, ADGRE2,
RAB13, SGPL1, BCL2, OBSL1, ZNF665

Study: PMID:17671232
Link: http://genesigdb.org/genesigdb/signaturedetail.jsp?signatureId=17671232-TableS2a
